# phosphatidylinositol phosphate binding (GO:1901981)

Organism: Caenorhabditis elegans
Source: WormEnrichr library GO Molecular Function AutoRIF
Set type: genes linked to the term through PubMed papers that mention both

Genes (35):
age-1, arf-6, bec-1, ced-1, ced-6, daf-16, daf-18, daf-2, dkf-1, dyn-1, ehbp-1, epg-7, epg-8, gon-2, gtl-1, hlh-30, ins-18, let-363, lgg-1, mtm-1, mtm-6, mtm-9, pdr-1, piki-1, rab-10,
rab-35, rab-5, rab-7, rme-1, sdpn-1, sem-5, tbc-2, unc-108, unc-73, vps-34
